microRNA set: ACACACC
Species: Rattus norvegicus
Database: miEAA, miRBase Seed family mature

microRNAs (2):
rno-miR-329-3p rno-miR-362-3p
